Set: condensed chromosome kinetochore (GO:0000777)
Species: Danio rerio
Database: FishEnrichr library GO Cellular Component 2018
Set type: genes annotated to a Gene Ontology cellular component

Genes (9):
- bub1 (BUB1 mitotic checkpoint serine/threonine kinase)
- bub1ba (BUB1 mitotic checkpoint serine/threonine kinase Ba)
- bub1bb (BUB1 mitotic checkpoint serine/threonine kinase Bb)
- mis18bp1 (MIS18 binding protein 1)
- ndc80 (NDC80 kinetochore complex component)
- nuf2 (UF2 component of NDC80 kinetochore complex)
- nup133 (nucleoporin 133)
- si:ch211-161h7
- spc25 (SPC25 component of NDC80 kinetochore complex)
